Organism: Homo sapiens
Source: ChEA3 tissue library, breast
Content: genes co-expressed with the factor in samples of this tissue

Co-expressed genes (300):
LRRC8B, TC2N, CLMN, RP11-544M22.13, SECISBP2, SH3YL1, TLR5, PRUNE1, PGRMC1, EGF, CMAHP, PPM1L, COBL, MFAP3L, PLCH1, ERV3-1, PCMTD1, ATP13A4, LGALSL, NXT2, RABGAP1L, GASK1A, ELOVL7, PIP5K1B, TMPRSS2,
PDZK1IP1, RHPN2, DAPP1, TMPRSS13, THRB, GRTP1, RGS6, PLA2G12A, MED12L, SLC5A6, TLK1, GLYATL1P1, GLYATL1P2, ARMC8, EPCAM, MLH3, RP11-142C4.5, GTF3C2, ZNF117, RP11-142C4.4, ARMC3, MYO5B, PHKB, MINDY1, SH3BGRL2,
MTMR12, ATAD2B, AFTPH, USF3, VN1R110P, SLC44A2, ELF3, DLG3, HGD, FAM81B, BSPRY, PPBPP2, TSPAN33, POMC, CCT6A3P, LRRC37A6P, RP11-1180F24.1, TFAP2C, SCGB1C2, CLEC1B, EFCAB13, RNF212B, SCGB1C1, AC007906.1, NAT8B,
ACRBP, RGS18, MORC1, SAXO6, EFHC2, LYPLAL1, GUCY1B1, P2RY12, MAP7, BEND2, LY6G6F, BPIFB3, ENKUR, PIK3R3, H1-12P, TRAPPC3L, TM6SF1, ZNF33B, GSTA6P, PPM1H, DCLRE1A, RAB11A, MPZL3, ANKDD1B, CFAP161,
HACD4, PTP4A2P2, TRBV28, AGBL5, OCLN, PTPN18, RP11-578F21.9, PF4, PDE5A, OST4, C2orf68, PPBP, ANKRD55, CABP5, PGBD4P1, CMTM5, PKHD1L1, SLC37A1, LSMEM1, RRM2P3, PATJ, ESRP1, OR2B6, ALOX12, WHAMMP2,
RAB37, NDUFA5, MAP3K7CL, SLFN14, VPS8, MIR1199, CXCR2P1, CCDC175, NCBP2L, ATP13A5, THEM5, DDX11L10, MAL2, TRIM40, TMEM185A, VWA8, ZMYND12, AL078584.1, SMIM5, HEMGN, LRRC8D, LY6G6D, GRAP2, TNFSF4, LRRC37A16P,
TRPC2, SUCNR1, PLEKHA8P1, SMPD4P1, TREML1, BANK1, GET1, LIMS1, PRKAR2B, AC006116.27, RP3-370M22.8, MPL, GNAZ, DDX11L9, ARHGEF9, ZBTB14, CCT6A2P, TTC9, NECTIN4, KLRA1P, RP5-1055C14.6, DAMA-236L13.19, NCOA4, FRMD3, MPIG6B,
NT5C3A, PSTPIP2, DDX11L2, E2F6P4, CNST, XK, GP6, GP1BA, CASP2, XXBAC-BPG32J3.20, CCDC6, RP11-578C11.2, OR2B2, GFI1B, CMTM2, NFE2, CRBN, SPX, GNG8, ACCSL, MTRNR2L7, PF4V1, TSPAN2, RAPGEF5, VSIG2,
PTCRA, CAMTA1, GGTA1P, SEC14L5, PXT1, ENPP7P10, ETV6, NPPA, PPM1A, MMRN1, H1-6, GUCY1A1, CARMIL1, ZMYM5, LIMS3, USP54, SNAP23, H2BC9, GP5, DNM3, HBQ1, ASS1P1, KIF28P, F13A1, GATA1,
AFDN, GABARAPL2, BIN2, EYA2, BARX2, MEIS1, SELP, MFSD1, H3P6, DTNB, SSX2IP, NFIB, DLGAP1, PADI2, LUC7L2, TP53TG3D, EPB41, PCED1B, CEP162, PLAAT1, GCSAML, RP11-798K23.5, ZGLP1, TRBV7-5, PPP1CB,
P2RX1, RSPH14, TAL1, GPR18, NT5M, HOMER2, ZNF750, PDE6H, DEPDC5, PPP1R2P1, TUBB1, SPANXN4, LIPC, FAM30B, ARFGEF3, TTC39B, CPNE5, MARCHF2, TXNL4B, GLYATL2, CLDN4, STAU2, TBC1D15, MBNL3, NIPSNAP3B,
NOL4L, ST7, ARHGAP32, GP9, GCA, H4C10P, RCHY1, BMP6, C1orf210, FAXDC2, PVALB, RSU1, GPD1L, BEX4, RARRES2P1, DNAH12, DENND11, ZFAND6, HTR2A, HEATR5B, PIP4K2A, USP6NL, TPTEP1, TRBV5-4, SORT1

Transcription factor: GRHL1 (grainyhead like transcription factor 1)
